# telomerase activity (GO:0003720)

Organism: Mus musculus
Source: miEAA, GO Annotations indirect mature

microRNAs (21):
- mmu-miR-105
- mmu-miR-129-5p
- mmu-miR-150-5p
- mmu-miR-1896
- mmu-miR-1971
- mmu-miR-1981-5p
- mmu-miR-291a-3p
- mmu-miR-294-3p
- mmu-miR-295-3p
- mmu-miR-302a-3p
- mmu-miR-302b-3p
- mmu-miR-302d-3p
- mmu-miR-3087-3p
- mmu-miR-3110-5p
- mmu-miR-3470b
- mmu-miR-378a-3p
- mmu-miR-434-3p
- mmu-miR-5125
- mmu-miR-5127
- mmu-miR-692
- mmu-miR-694
